# PMC3102637-1471-2105-12-99-S2.XLSX-11 Sigpathways In AA P 0 001-Unnamed 42 TEAD1

Organism: Homo sapiens
Source: Enrichr library Rummagene transcription factors
Set type: gene sets mined from supplementary tables of open-access papers
Resource: https://rummagene.com/

Genes (11):
UNC5B RAB8A GNA11 CRHR1 LMNA FLNA PPP3CB LINC02210-CRHR1 ATP1A4 GNAS NRAS

Study: PMC3102637
